GO term: protein C-terminal leucine carboxyl O-methyltransferase activity
Species: Aspergillus nidulans FGSC A4
Database: Gene Ontology annotations
Description: Catalysis of the reaction: S-adenosyl-L-methionine + [protein]-L-leucine = S-adenosyl-L-homocysteine + [protein]-L-leucine methyl ester. This modification occurs only at the oxygen atoms of the free alpha carboxyl group of a leucine residue at the C-terminus of the protein.
Identifier: GO:0018423
Synonyms: protein-leucine O-methyltransferase activity
Parent terms: is a protein C-terminal carboxyl O-methyltransferase activity; is a S-adenosylmethionine-dependent methyltransferase activity
Aspect: molecular function
Evidence codes: IBA biological aspect of ancestor; IEA electronic annotation

Genes annotated directly (1):
- ppm1 (protein C-terminal leucine carboxyl O-methyltransferase ppm1): enables, IBA; IEA
